# retinitis pigmentosa 98

Organism: Caenorhabditis elegans
Source: Alliance of Genome Resources disease annotations
Evidence codes: IEA electronic annotation

A retinitis pigmentosa characterized by onset of night blindness in early childhood, with gradual loss of peripheral vision and later of central vision that has material basis in homozygous or compound heterozygous mutation in the TMEM216 gene on chromosome 11q12.

Associated genes (1):
- mks-2 (MecKel-Gruber Syndrome (MKS) homolog): implicated via orthology, IEA based on TMEM216 (Hsa)

Identifier: DOID:0061109
Synonyms: RP98
Parent terms: is a autosomal recessive disease; is a retinitis pigmentosa
